Macrobrachium rosenbergii: curated Gene Ontology annotations
Source: UniProt-GOA
Evidence codes: IDA direct assay; IEP expression pattern; ISS sequence or structural similarity; TAS traceable author statement

locomotion (biological process, GO:0040011)
- V5NBV4 (Tropomyosin Mac r 1.0101): involved in, ISS

muscle system process (biological process, GO:0003012)
- V5NBV4: involved in, IEP PMID:34255496; involved in, IEP PMID:27001653

neuropeptide signaling pathway (biological process, GO:0007218)
- P83275 (FMRFamide-like neuropeptide FLP2): involved in, TAS
- P83280 (FMRFamide-like neuropeptide FLP7): involved in, IDA PMID:11179812
- P83278 (FMRFamide-like neuropeptide FLP5): involved in, TAS
- P83276 (FMRFamide-like neuropeptide FLP3): involved in, TAS
- P83281 (FMRFamide-like neuropeptide FLP8): involved in, IDA PMID:11179812
- P83277 (FMRFamide-like neuropeptide FLP4): involved in, TAS PMID:11179812
- P83279 (FMRFamide-like neuropeptide FLP6): involved in, IDA PMID:11179812
- P83274 (FMRFamide-like neuropeptide FLP1): involved in, TAS

regulation of muscle contraction (biological process, GO:0006937)
- V5NBV4: involved in, ISS

protein homodimerization activity (molecular function, GO:0042803)
- V5NBV4: enables, ISS
